GO term: glycolipid transport
Species: Pseudomonas aeruginosa PAO1
Database: Gene Ontology annotations
Description: The directed movement of glycolipids, compounds containing (usually) 1-4 linked monosaccharide residues joined by a glycosyl linkage to a lipid, into, out of or within a cell, or between cells, by means of some agent such as a transporter or pore.
Identifier: GO:0046836
Parent terms: is a lipid transport; is a carbohydrate derivative transport
Child terms with annotated genes: glycolipid translocation (1)
Aspect: biological process
Evidence codes: IEA electronic annotation

Genes annotated directly (2):
- PA4459 (hypothetical protein): involved in, IEA
- PA4460 (hypothetical protein): involved in, IEA

Further genes annotated to more specific terms (1):
wzx
